# abl-1

Organism: Caenorhabditis elegans
Source: WormEnrichr library PPI Hubs BioGRID 2018
Set type: interaction partners of the named gene

Genes (18):
- alp-1 (LIM zinc-binding domain-containing protein;PDZ and LIM domain protein Zasp)
- C05D10.4 (SAM domain-containing protein)
- C06G1.5
- ehs-1 (Eps15 (endocytosis protein) Homologous Sequence)
- eps-8 (SAM domain-containing protein;SH3 domain-containing protein)
- lin-65 (ML domain-containing protein;RING-type domain-containing protein;uncharacterized protein)
- M57.1 (SPK domain-containing protein)
- mdt-15 (Mediator of RNA polymerase II transcription subunit 15)
- mig-5 (Segment polarity protein dishevelled homolog mig-5)
- pat-12 (Protein pat-12)
- rad-51 (DNA repair protein RAD51 homolog)
- rsy-1 (Arginine/serine-rich protein PNISR)
- secs-1 (O-phosphoseryl-tRNA(Sec) selenium transferase)
- swsn-1 (SANT domain-containing protein;SWI/SNF complex subunit SMARCC2;SWIRM-assoc_1 domain-containing protein)
- szy-4 (Suppressor of ZYg-1)
- vab-3 (Paired box protein 6 homolog)
- wsp-1 (CRIB domain-containing protein)
- zfp-3 (C3H1-type domain-containing protein)
